orlistat
Homo sapiens, DSigDB

Evidence: approved drug, PubChem bioassay activity

Targets (12):
- TDP1 (tyrosyl-DNA phosphodiesterase 1): Potency 18.3564 uM
- PNLIP (pancreatic lipase)
- PLA2G7 (phospholipase A2 group VII)
- PAFAH2 (platelet activating factor acetylhydrolase 2)
- CNR1 (cannabinoid receptor 1): Ki 2.5 uM
- TNNC1 (troponin C1, slow skeletal and cardiac type)
- DAGLB (diacylglycerol lipase beta): IC50 0.06 uM
- TNNT2 (troponin T2, cardiac type)
- LIPF (lipase F, gastric type)
- DAGLA (diacylglycerol lipase alpha): IC50 0.01 uM; IC50 0.06 uM; IC50 1.0 uM
- TNNI3 (troponin I3, cardiac type)
- FASN (fatty acid synthase)
